Compound: ICX5609194
Species: Homo sapiens
Database: Probes & Drugs

Targets (4):
- PDE4D (phosphodiesterase 4D): biochemical pActivity 8.7
- PDE4B (phosphodiesterase 4B): biochemical pActivity 8.7
- PDE4A (phosphodiesterase 4A): biochemical pActivity 8.7
- PDE4C (phosphodiesterase 4C): biochemical pActivity 8.7
